EMTOKA
Homo sapiens, Harmonizome dataset DepMap CRISPR Gene Dependency

Uterine Carcinosarcoma/Uterine Malignant Mixed Mullerian Tumor cell line (Cancer Dependency Map)

Link: https://depmap.org/portal/cell_line/ACH-001495
Set type: cell line
Association: gene-cell line associations by sensitivity of cell line to gene knockdown
Measurement: relative cell proliferation

Genes (503):
KLRG1, TPRN, SLC39A6, LYG1, TIMP3, KCNJ15, CFAP20DC, LRIG2, RNF114, TRPV3, RBMXL3, RERG, SLC2A10, ARFIP1, TMEM144, ASIC5, YTHDF1, KCNJ16, C6orf58, ACKR4, SYDE1, AJAP1, SLFN13, SLC2A12, NXPH1,
MEI4, SLC20A2, EGFL8, OR6Q1, SYCE1L, LZTFL1, SLC9A8, PIP5K1C, LRRC4B, AMPD1, SLC47A2, ARMC1, MACROH2A2, SNX30, ZNF440, FGF18, PADI3, CA12, OR8J1, UBQLN3, CPA1, KIDINS220, MCUR1, C18orf63, STX2,
OR5B2, OR1A1, NOTCH3, C6orf89, DUSP9, PCDHB13, EIF5A2, SH3PXD2B, ST6GALNAC5, LYAR, CACNA1I, MYF6, MEP1B, ROPN1B, FUT6, KIF25, HDAC6, CDH22, SFTPC, CITED1, NAP1L5, ANKRD61, OR6K2, AKAP9, CRYBA2,
TNFSF10, RNASE7, DACH2, IL1RN, SLC25A35, KRT71, ASB15, PCBP4, CFHR2, ACSM4, SCGB2B2, CLPSL2, OR1M1, ORM2, MARCO, CYP2A6, CRYM, SLCO1C1, REG3G, SCN1B, TSPO, PTGDR2, GAPDHS, CYP7A1, PRUNE2,
IRGC, SLC51B, C1orf162, RSPO3, ETFBKMT, ZAP70, TMEM35A, TMEM222, GABRG2, FAM228A, HEBP2, FIG4, SRD5A1, ZNF555, HPSE2, ATP10D, SYTL4, SLC13A3, PAX8, ADM, PIGG, SACK1F, ATAD3C, OR3A1, NAGK,
ZDHHC1, CFAP263, OGDHL, HCFC2, POTEM, BOC, MOAP1, MYEF2, ZNF579, TAOK3, CD274, GP2, MARCHF8, SCN2A, TTYH2, BHLHE41, XPR1, UPRT, CXCL6, SYT1, KLK15, PCDHA4, TSC1, GRID2, GSN,
WBP1L, PSPN, MYMK, NCOA5, ZNF350, CCS, DENND10, MTFR1, CCNE1, ASXL3, MMP24, HYKK, PMP2, TOPORS, RTL5, CCN5, SLC35A3, MBNL2, ARHGAP29, PTGIS, BST2, ZNF691, H4C13, ARMC12, HTT,
PLEKHH2, ARHGAP26, AMER3, PALMD, CARMIL3, NOD1, KLK3, SVIP, B3GNT3, B3GAT2, FIBIN, BRME1, XIRP1, ARHGEF18, DIRAS3, ZNF253, CASP1, DKK4, FOXI1, PSME1, KCNS1, FRAT1, TMIGD3, C19orf67, CBX4,
BAG6, TGM4, MBD5, PLCG2, ATP6V1B1, CREBBP, DNAJC25, ZNF485, VAC14, ZNF439, VPS4B, IL15, TRIM42, KRTAP22-2, RND2, RNF213, PYY, MUSK, NPHS1, HVCN1, DLEU7, GABBR1, C3AR1, SH2D7, KLHL22,
DYRK1B, KRTAP19-4, IFT27, TESPA1, GALNT17, PDE3B, SFT2D1, GSTM1, ARAP1, BGLAP, STARD5, UNKL, SPATA31A1, BCL9, ACTL7A, CLCN2, OR5I1, FLRT2, STK11, GAS2L1, DPT, GABRA1, AVPR2, GLT1D1, GDNF,
PLPP3, TSNAXIP1, MTNR1B, ADNP, MTCH1, AKAP8L, BECN1, CCL3, HNF1B, ETV5, SCGB1D1, LRATD1, SIGLEC10, DTX2, MAP1S, ZBED3, GBA1, KLK1, ZBTB12, GNL1, SLAMF9, SDF4, ZNF408, C1S, USP20,
CHRNB4, LRRC3B, KIFC2, MIEF1, CCDC63, MAB21L3, OR51L1, PLA2G2F, TCEANC2, AP3M2, OR2AG1, PCDHA3, KAT6A, SEMA3D, PPP3R2, OR13C5, UTP14C, SLC25A41, MPP1, PCDHA11, TMPRSS2, ZNF12, SHTN1, TTC3, TRIM2,
APOBEC2, STX7, RYR2, HSPB8, DNAJC13, FBXW7, PHF20L1, KIRREL1, DDAH2, PCCB, FAM114A2, LCN2, SPACA4, TSC2, DNAH9, SIRT3, HMHB1, ROR1, RNF121, SAGE1, TFF1, CNIH4, MUCL3, ACSM2A, CHRNA6,
VPS50, CHST4, ZFP92, ZNF627, EFNA4, EMCN, ZNF468, ZNF879, SYNGR1, ZC3H4, TRIM54, CELA2A, HPCA, TMEM171, WDR27, DNAL1, ETFB, IRX4, LIN37, SLC25A17, CHN2, ENPP5, UMODL1, LGALS13, SPATC1,
HOOK3, ZSCAN23, ZNF283, SERINC3, OPALIN, MYO5C, TBC1D10A, ZNF302, PARD6B, PDE4A, SPATA21, SECISBP2, MCFD2, SYT6, TADA2B, CHMP1A, MMAA, FBLN1, PTPN4, SALL1, UBE3D, FUT4, SHC1, B3GLCT, MT1HL1,
OR5J2, ZNF280C, TMEM108, WNT11, OR4K5, CCL13, UAP1, RND3, OR10G3, TGM6, SCN1A, TNRC6B, CALB2, TFR2, OR10H4, SLC2A8, PHLDB2, ZP2, PKNOX2, CDKN1A, CD9, ZSWIM1, ZBTB41, CLCN5, KCNB2,
SPATA2, SPTLC3, MAP1LC3B2, ZNF713, TRMT13, ZFR, OR5H2, WNT5B, GNAQ, DNAH10, CD4, NPL, EFCAB5, FOXJ3, CLEC6A, DPP9, NAGS, ERICH3, HEPH, LYPD6B, POMC, VSIG10L, TDP2, MID1IP1, POPDC3,
SUPT20H, MALL, MIXL1, IL3, ALKBH1, OR5M8, FBXW10, PRDX1, TUBB4A, SAPCD1, GALNT15, TMEM204, ARHGAP6, TCEANC, GDF1, AKAP3, SLC35D1, HPR, CCNT2, ZNF493, HSDL1, UBQLNL, ZNF34, CCDC77, FNDC1,
NUDT3, VIL1, NAA30, RECQL5, FOXO3, PGLYRP3, PDIA2, ZNF581, MRGPRX3, OR51I2, SCARA5, TAS2R16, MTERF2, SEC24A, NECAP2, MLLT3, CCDC88C, MSX1, ZNF177, ATP13A3, ATXN7L3, EXOC3L1, CTSW, LIN7A, ZG16B,
SPOCK2, ZP1, NCR2, SOX10, BBOF1, NACAD, TMEM266, TMEM221, FPR3, CCDC144A, MIB1, TDRD5, DYNAP, MSRA, JAML, ZNF587, FGF7, UPB1, EPHB6, SLC39A10, CYB5R2, DUS3L, CAPN6, DENND5A, GGNBP2,
NUDT13, TUB, MSC
